# diffuse idiopathic skeletal hyperostosis

Organism: Homo sapiens
Source: Rat Genome Database disease ontology annotations
Evidence codes: ISS sequence or structural similarity

A calcinosis that is the calcification or a bony hardening of ligaments in areas where they attach to your spine.

Genes annotated directly (1):
- SLC29A1 (solute carrier family 29 member 1 (Augustine blood group)): ISS from MouseDO

Identifier: DOID:6652
Synonyms: ankylosing vertebral hyperostosis with tylosis; DISH; disseminated idiopathic skeletal hyperostosis; Forestier's Disease; Forestier disease; Forestier Rotes disease
Parent terms: is a calcinosis; is a hyperostosis; is a Spinal Osteophytosis
